positive regulation of histone acetylation
Homo sapiens, miEAA, miRPathDB GO Biological process mature

microRNAs (5):
hsa-miR-130a-3p, hsa-miR-146a-5p, hsa-miR-206, hsa-miR-21-5p, hsa-miR-574-3p
